Compound: PD135769
Species: Homo sapiens
Database: Probes & Drugs

Targets (4):
- F2 (coagulation factor II, thrombin): biochemical pActivity 5.12
- PLAU (plasminogen activator, urokinase): covalent; biochemical pActivity 8.21
- PLG (plasminogen): biochemical pActivity 6.05
- PLAT (plasminogen activator, tissue type): biochemical pActivity 5.18
